Organism: Saccharomyces cerevisiae S288C
Source: Gene Ontology annotations
Aspect: molecular function
Evidence codes: IBA biological aspect of ancestor; IDA direct assay; IEA electronic annotation

Genes annotated directly (4):
- NET1 (Net1p): enables, IBA
- RRD1 (peptidylprolyl isomerase RRD1): enables, IEA
- RRD2 (peptidylprolyl isomerase RRD2): enables, IEA
- TOF2 (Tof2p): enables, IDA PMID:18595708; IBA

Further genes annotated to more specific terms (7):
- TIP41 (Tip41p)
- YPI1 (type 1 protein phosphatase-activating protein YPI1)
- SDS22 (type 1 protein phosphatase-activating protein SDS22)
- TFG1 (transcription factor IIF subunit TFG1)
- DPM2 (dolichol phosphate-mannose biosynthesis regulatory proteins DPM2)
- PSY2 (Psy2p)
- RTS1

GO term: phosphatase activator activity
Binds to and increases the activity of a phosphatase.
Identifier: GO:0019211
Parent terms: is a enzyme activator activity; is a phosphatase regulator activity
Child terms with annotated genes: protein phosphatase activator activity (9)
